microRNA set: Multiple Sclerosis
Species: Homo sapiens
Database: miEAA, HMDD precursor

microRNAs (71):
- hsa-mir-491
- hsa-mir-29c
- hsa-mir-20a
- hsa-mir-132
- hsa-mir-92a-1
- hsa-mir-629
- hsa-mir-96
- hsa-mir-340
- hsa-mir-548ac
- hsa-mir-379
- hsa-mir-27a
- hsa-mir-320a
- hsa-mir-486-1
- hsa-mir-191
- hsa-mir-29a
- hsa-mir-3614
- hsa-mir-411
- hsa-mir-126
- hsa-mir-19b-1
- hsa-mir-874
- hsa-mir-18a
- hsa-mir-223
- hsa-mir-648
- hsa-mir-23a
- hsa-mir-122
- hsa-mir-155
- hsa-mir-484
- hsa-mir-29b-1
- hsa-mir-19a
- hsa-mir-363
- hsa-mir-142
- hsa-mir-15a
- hsa-mir-369
- hsa-mir-15b
- hsa-mir-30a
- hsa-mir-146a
- hsa-let-7g
- hsa-mir-2278
- hsa-let-7a-5p
- hsa-mir-17
- hsa-mir-599
- hsa-mir-128-1
- hsa-mir-21
- hsa-mir-338
- hsa-mir-323a
- hsa-mir-128-2
- hsa-mir-422a
- hsa-mir-107
- hsa-mir-448
- hsa-mir-200a
- hsa-mir-145
- hsa-mir-499a
- hsa-mir-22
- hsa-mir-140
- hsa-mir-34a
- hsa-mir-29b-2
- hsa-mir-106b
- hsa-mir-31
- hsa-mir-150
- hsa-mir-100
- hsa-mir-572
- hsa-mir-494
- hsa-mir-16-1
- hsa-mir-376c
- hsa-mir-197
- hsa-mir-326
- hsa-mir-27b
- hsa-mir-146b
- hsa-mir-141
- hsa-mir-214
- hsa-mir-614
